MAGEA1 (Homo sapiens): relations recorded in curated interaction databases

MAGEA1 interacts with ABI2 (IntAct/BioGRID) [PMID 32296183]; ANKHD1 (IntAct/BioGRID) [PMID 26186194, 26496610, 28514442, 33961781]; ANKRD17 (IntAct/BioGRID) [PMID 26186194, 26496610, 28514442, 33961781]; ARL14EP (BioGRID) [PMID 33961781]; ATP6V1H (IntAct) [PMID 27107014]; BDH1 (BioGRID) [PMID 26186194]; CCDC102A (IntAct/BioGRID) [PMID 26186194, 28514442, 33961781]; CCDC14 (IntAct/BioGRID) [PMID 26186194, 26496610, 28514442, 33961781]; CCDC88A (IntAct/BioGRID) [PMID 26186194, 28514442]; CEP57L1 (IntAct/BioGRID) [PMID 25416956]; CTU1 (IntAct/BioGRID) [PMID 26186194, 28514442, 33961781]; CUL4A (BioGRID) [PMID 36688959]; DAP3 (IntAct/BioGRID) [PMID 26496610]; DCAF6 (IntAct/BioGRID) [PMID 26186194, 28514442, 33961781, 36688959]; DNAJC19 (BioGRID) [PMID 26186194]; DNM1L (IntAct/DIP/BioGRID) [PMID 18330356]; DST (IntAct/BioGRID) [PMID 26186194, 28514442, 33961781]; EEF1A1 (IntAct/BioGRID) [PMID 26186194, 28514442, 33961781]; EEF1A2 (BioGRID) [PMID 33961781]; EID1 (IntAct/BioGRID) [PMID 21364888]; EID2 (IntAct/BioGRID) [PMID 21364888]; EID2B (IntAct/BioGRID) [PMID 21364888]; EID3 (IntAct/BioGRID) [PMID 21364888]; EIF4G2 (IntAct/BioGRID) [PMID 26186194, 28514442, 33961781]; FASTKD2 (IntAct/BioGRID) [PMID 26186194, 28514442, 33961781].
MAGEA1 interacts with FBXL18 (IntAct/BioGRID) [PMID 26186194, 28514442, 33961781]; FBXW7 (BioGRID) [PMID 28459460]; GLYR1 (IntAct/BioGRID) [PMID 26186194, 28514442, 33961781]; GPS1 (IntAct/BioGRID) [PMID 26186194, 28514442, 33961781]; GTF2I (IntAct/BioGRID) [PMID 26186194, 28514442]; HDAC1 (IntAct/BioGRID/HPRD) [PMID 15316101]; HLA-A (BIND/BioGRID/HPRD) [PMID 8647853, 12097420]; HLA-B (HPRD) [PMID 10363990]; HSPBAP1 (IntAct/BioGRID) [PMID 26186194, 28514442, 33961781]; HUWE1 (IntAct/BioGRID) [PMID 26496610]; HYPK (IntAct/BioGRID) [PMID 25416956]; IQGAP2 (IntAct/BioGRID) [PMID 26186194, 28514442, 33961781]; IRX4 (BioGRID) [PMID 33961781]; KIF1B (IntAct/BioGRID) [PMID 26496610]; LRSAM1 (BioGRID) [PMID 25590999]; MAGEA9 (IntAct/BioGRID) [PMID 26186194, 28514442, 33961781]; MAGEA9B (IntAct/BioGRID) [PMID 26186194, 28514442, 33961781]; MAGEB3 (IntAct/BioGRID) [PMID 26186194, 28514442, 33961781]; MAGEB4 (IntAct/BioGRID) [PMID 26186194, 28514442, 33961781]; MAGEB6 (IntAct/BioGRID) [PMID 26186194, 28514442, 33961781]; MDM4 (BioGRID) [PMID 25590999]; MEAF6 (IntAct/BioGRID) [PMID 26186194, 28514442, 33961781]; MICU1 (BioGRID) [PMID 26186194]; MIEF1 (IntAct/BioGRID/HPRD) [PMID 16189514, 25416956, 32296183]; MRPS7 (IntAct/BioGRID) [PMID 26496610].
MAGEA1 interacts with MYC (BioGRID) [PMID 29467282, 36424410]; MYO10 (BioGRID) [PMID 36861887]; NAP1L3 (IntAct/BioGRID) [PMID 26186194, 28514442, 33961781]; NOTCH1 (BioGRID) [PMID 28459460]; NSMCE1 (IntAct) [PMID 21364888]; NSMCE4A (IntAct/BioGRID) [PMID 21364888, 25590999]; OPTN (BioGRID) [PMID 33545068]; OSBPL5 (IntAct/BioGRID) [PMID 26496610]; PBX1 (IntAct/BioGRID) [PMID 26186194, 28514442, 33961781]; PBX2 (IntAct/BioGRID) [PMID 26186194, 28514442, 33961781]; PBX3 (IntAct/BioGRID) [PMID 25416956, 26186194, 28514442, 33961781]; PCGF6 (BioGRID) [PMID 25590999]; PDCD6 (IntAct/BioGRID) [PMID 26496610]; PICK1 (IntAct/BioGRID) [PMID 26186194, 28514442, 33961781]; PPP4C (IntAct/BioGRID) [PMID 26496610]; PRDX5 (IntAct/BioGRID) [PMID 26496610]; RAB17 (IntAct/BioGRID) [PMID 25416956]; RBM22 (IntAct/BioGRID) [PMID 26496610]; RBM39 (BioGRID) [PMID 28302793]; RCOR3 (IntAct/BioGRID) [PMID 26186194, 28514442, 33961781]; RNF166 (BioGRID) [PMID 25590999]; RNF4 (BioGRID) [PMID 29180619]; S100A9 (IntAct/BioGRID) [PMID 32296183]; SELPLG (IntAct/BioGRID) [PMID 25416956, 25910212]; SETDB1 (IntAct/BioGRID) [PMID 26186194, 28514442, 33961781].
MAGEA1 interacts with SFN (IntAct/BioGRID) [PMID 25416956]; SGK1 (IntAct/BioGRID) [PMID 20368287]; SH3GLB2 (IntAct/BioGRID/HPRD) [PMID 16189514, 27107012]; SHFL (IntAct/BioGRID) [PMID 25416956]; SNW1 (IntAct/BioGRID/HPRD) [PMID 15316101, 28459460]; SP140L (IntAct/BioGRID) [PMID 26496610]; SPAG1 (IntAct/BioGRID) [PMID 26186194, 28514442, 33961781]; SRRT (IntAct/BioGRID) [PMID 26496610]; STRN3 (BioGRID) [PMID 26186194]; STRN4 (BioGRID) [PMID 26186194, 33961781]; TOLLIP (BioGRID) [PMID 33545068]; TOP1MT (IntAct/BioGRID) [PMID 26496610]; TP53 (BioGRID) [PMID 30333480]; TRIM31 (IntAct/BioGRID/HPRD) [PMID 16189514, 25416956, 25590999]; TRIM41 (BioGRID) [PMID 25590999]; TRIM67 (BioGRID) [PMID 36215168]; TRIM8 (BioGRID) [PMID 25590999]; UBE3A (IntAct/BioGRID) [PMID 26186194, 28514442, 33961781]; UQCRB (IntAct/BioGRID/HPRD) [PMID 16189514]; WDR26 (IntAct/BioGRID) [PMID 26186194, 28514442, 33961781]; ZMYM2 (BioGRID) [PMID 26186194]; ZNF564 (IntAct/BioGRID) [PMID 25416956, 30886144].
MAGEA1 is in a complex with NSMCE4A (CORUM) [PMID 25590999]; TRIM31 (CORUM) [PMID 25590999].